Compound: MK-912
Species: Homo sapiens
Database: Probes & Drugs

Targets (5):
- PMP22 (peripheral myelin protein 22): biochemical pActivity 4.07
- ADRA2A (adrenoceptor alpha 2A): biochemical pActivity 9.23
- ADRA2C (adrenoceptor alpha 2C): biochemical pActivity 10.15
- BLM (BLM RecQ like helicase): biochemical pActivity 8.66
- ADRA2B (adrenoceptor alpha 2B): biochemical pActivity 9.05
